# stomach pyloric region

Organism: Mus musculus
Source: Alliance of Genome Resources curated wild-type expression
Aspect: anatomical structure
Further genes annotated only to more specific terms: 440

Genes expressed here (24):
- Atp1b1 (ATPase, Na+/K+ transporting, beta 1 polypeptide): (TS23, RNA in situ) PMID:21267068
- Bmpr1b (bone morphogenetic protein receptor, type 1B): (TS20, RNA in situ) PMID:7750489; (TS20, RNA in situ) PMID:19660448
- Cblif (cobalamin binding intrinsic factor): (TS28, RT-PCR) PMID:34391772
- Creb3l3 (cAMP responsive element binding protein 3-like 3): (TS28, RNA in situ) PMID:18704925
- F3 (coagulation factor III, tissue factor): (TS23, RNA in situ) PMID:21267068
- Fosl2 (fos-like antigen 2): (TS24, RNA in situ) PMID:7700631
- Gpa33 (glycoprotein A33 transmembrane): (TS28, immunohistochemistry) PMID:10960348
- Gsdma2 (gasdermin A2): (TS28, RT-PCR) PMID:17350798
- Gsdmc (gasdermin C): (TS28, RNA in situ) PMID:17350798
- Gsdmc2 (gasdermin C2): (TS28, RNA in situ) PMID:17350798
- Gsdmc3 (gasdermin C3): (TS28, RNA in situ) PMID:17350798
- Gsdmc4 (gasdermin C4): (TS28, RNA in situ) PMID:17350798
- Habp2 (hyaluronic acid binding protein 2): (TS23, RNA in situ) PMID:21267068
- Isl1 (ISL1 transcription factor, LIM/homeodomain): (TS23, knock-in reporter) PMID:23906961
- Lgr5 (leucine rich repeat containing G protein coupled receptor 5): (TS28, knock-in reporter) PMID:30323305
- Lrig1 (leucine-rich repeats and immunoglobulin-like domains 1): (TS28, knock-in reporter) PMID:30323305; (TS28, immunohistochemistry) PMID:30323305
- Muc1 (mucin 1, transmembrane): (TS23, RNA in situ) PMID:21267068
- Ndrg1 (N-myc downstream regulated gene 1): (TS23, RNA in situ) PMID:21267068
- Nkx6-3 (NK6 homeobox 3): (TS20, RNA in situ) PMID:16297379
- Pgap6 (post-glycosylphosphatidylinositol attachment to proteins 6): (TS23, RNA in situ) PMID:21267068
- Pgc (progastricsin (pepsinogen C)): (TS28, RT-PCR) PMID:34391772
- Sult1d1 (sulfotransferase family 1D, member 1): (TS23, RNA in situ) PMID:21267068
- Tbc1d4 (TBC1 domain family, member 4): (TS28, knock-in reporter) PMID:24194600
- Wnt4 (WNT family member 4): (TS20, RNA in situ) PMID:11429295; (TS22, RNA in situ) PMID:11429295

Identifier: EMAPA:17631
Parent terms: is a stomach region; part of stomach
Child terms with annotated genes: stomach pyloric region muscularis (1); stomach pyloric region mesenchyme (8); stomach pyloric region epithelium (10); pyloric antrum (431); stomach pyloric region lumen (2); pyloric sphincter (3); stomach pyloric region mucosa (15)
